hypertrophic cardiomyopathy
Homo sapiens, Rat Genome Database disease ontology annotations

An intrinsic cardiomyopathy that is characterized by abnormal thickening (hypertrophy) of the heart without any obvious cause.

Identifier: DOID:11984
Synonyms: hypertrophic cardiomyopathies; hypertrophic obstructive cardiomyopathies; hypertrophic obstructive cardiomyopathy
Parent terms: is a intrinsic cardiomyopathy; is a subvalvular aortic stenosis
Child terms with annotated genes: COX deficiency, infantile mitochondrial myopathy (4); immunodeficiency 93 (1); familial hypertrophic cardiomyopathy (96); nuclear type mitochondrial complex I deficiency 20 (3); Sensorineural Deafness with Hypertrophic Cardiomyopathy (2)
Evidence codes: EXP inferred from experiment; IAGP association of genotype and phenotype; IDA direct assay; IEP expression pattern; IMP mutant phenotype; ISO sequence orthology; ISS sequence or structural similarity

Genes annotated directly (178):
- ABCC9: IAGP from ClinVar PMID:24439875
- ACACB: ISO PMID:31709908
- ACAD9: IAGP from ClinVar PMID:25741868
- ACE2: IEP PMID:32448590
- ACTN2: IAGP from ClinVar PMID:20022194; IAGP from ClinVar PMID:23861362; IAGP from ClinVar PMID:25741868; 1 more
- ADGRL4: IEP PMID:22606234
- ADM: ISO PMID:17355819
- AGL: IAGP from ClinVar PMID:25741868
- AGT: susceptibility, IAGP PMID:9023164
- AHR: ISO PMID:19889059
- AKAP6: ISO PMID:24812305
- AKAP9: IAGP from ClinVar PMID:23861362; IAGP from ClinVar PMID:25741868; IAGP from ClinVar PMID:28492532
- ALMS1: IAGP from ClinVar PMID:25741868
- ALPK3: IAGP from ClinVar; IAGP from ClinVar PMID:21441111; IAGP from ClinVar PMID:24033266; 1 more
- ANK2: IAGP from ClinVar PMID:25741868; IAGP from ClinVar PMID:28492532
- ANKRD1: IAGP PMID:19608031; IAGP from ClinVar PMID:25741868
- ASXL3: IAGP from ClinVar PMID:25741868
- ATP5PO: IAGP from ClinVar PMID:25741868
- BCL2: IEP PMID:25209900; ISO PMID:25820375
- BECN1: IEP PMID:25209900
- CACNA1C: IAGP from ClinVar PMID:25741868
- CACNB2: IAGP from ClinVar PMID:20817017; IAGP from ClinVar PMID:23861362; IAGP from ClinVar PMID:25741868 | severity, IAGP PMID:28614222
- CALR3: IAGP from ClinVar PMID:23861362; IAGP from ClinVar PMID:25741868
- CAPN2: ISO PMID:25820375
- CASP3 (caspase 3): ISO PMID:18192848
- CASQ2: IAGP from ClinVar PMID:25741868
- CASR: IAGP from ClinVar PMID:15591042
- CD36: ISO PMID:19189074
- CELSR3: IAGP from ClinVar PMID:25741868
- CMA1: susceptibility, IAGP PMID:8759823
- COL1A2: IAGP from ClinVar PMID:25741868
- COL4A4: IAGP from ClinVar PMID:12028435
- COX15: IAGP PMID:12474143
- CRYAB: IAGP from ClinVar PMID:25741868
- CS: IDA PMID:10354207
- CSRP3: IAGP from ClinVar PMID:12642359; IAGP PMID:12642359; IAGP from ClinVar PMID:14567970; 5 more
- CTF1: IAGP from ClinVar PMID:25741868; ISO PMID:24247421
- CTNNB1: treatment, ISO PMID:14993121
- CTSL: IMP PMID:19096818
- CYP1A1: ISO PMID:19889059; ISO PMID:24247421
- CYP1B1: ISO PMID:19889059
- CYP2E1 (cytochrome P450 family 2 subfamily E member 1): ISO PMID:19889059
- DES: IAGP from ClinVar PMID:25741868; ISO PMID:10591032
- DMD: IAGP from ClinVar; IAGP from ClinVar PMID:25741868
- DNMT1 (DNA methyltransferase 1): IEP PMID:32051532
- DSC2: IAGP from ClinVar PMID:20400443; IAGP from ClinVar PMID:24033266
- DSG2: IAGP from ClinVar PMID:25741868
- DSP: IAGP from ClinVar; IAGP from ClinVar PMID:20129281; IAGP from ClinVar PMID:23861362; 2 more
- EDN1: ISO PMID:19000375
- ELAC2: IAGP from ClinVar PMID:23849775; IAGP from ClinVar PMID:25741868
- EMD: IAGP from ClinVar PMID:25741868
- ENPP1 (ectonucleotide pyrophosphatase/phosphodiesterase 1): IAGP from ClinVar PMID:12881724
- EPHX2: ISO PMID:19889059
- ETFDH: IAGP from ClinVar PMID:25741868
- FASN: EXP from CTD PMID:26670611
- FHL1: IAGP from ClinVar; IEP PMID:11583900
- FHOD3: IAGP from ClinVar; IAGP from ClinVar PMID:24088304; IAGP from ClinVar PMID:25741868
- FKRP: IAGP from ClinVar PMID:16368217
- FLNC (filamin C): IAGP from ClinVar PMID:25741868
- FXN: IAGP from ClinVar PMID:15936968
- GAA: EXP from CTD PMID:11328962; IAGP from ClinVar PMID:11071489
- GATA5: IAGP from ClinVar PMID:25741868
- GTPBP3: IAGP from ClinVar PMID:25434004
- HCN4: IAGP from ClinVar PMID:25741868
- HESX1: IAGP from ClinVar PMID:19093031
- HEY2 (hes related family bHLH transcription factor with YRPW motif 2): EXP from CTD PMID:20001863
- HFE: IAGP from ClinVar PMID:10348824
- HMOX1: ISO PMID:19889059
- HSPB1: EXP from CTD PMID:9527842
- HSPD1: EXP from CTD PMID:9527842
- ICAM1: ISO PMID:20601373
- IDH2: EXP from CTD PMID:27469509
- IGF1: severity, IEP PMID:12135130
- IGF1R: IEP PMID:16750336
- IGHE (immunoglobulin heavy constant epsilon): severity, IEP PMID:38847081
- INS: EXP from CTD PMID:8660453
- IRF9: ameliorates, ISO PMID:24144649 | exacerbates, ISO PMID:24144649
- JPH2: IAGP from ClinVar PMID:17476457; IAGP from ClinVar PMID:17509612; IAGP from ClinVar PMID:17576681; 8 more | disease progression, ISO PMID:20576937
- JUP: IAGP from ClinVar PMID:25741868
- KAT8: EXP from CTD PMID:27768893
- KCNE1: IAGP from ClinVar PMID:24217263
- KCNH2 (potassium voltage-gated channel subfamily H member 2): IAGP from ClinVar; IAGP from ClinVar PMID:28492532
- KCNJ2: IAGP from ClinVar PMID:25741868
- KCNJ5: IAGP from ClinVar PMID:25741868
- KCNQ1: IAGP from ClinVar PMID:25741868
- KCNQ2: IAGP from ClinVar PMID:25741868
- KLHL24: IAGP from ClinVar PMID:25741868
- KLHL41 (kelch like family member 41): IEP PMID:11583900
- LAMA4: IAGP from ClinVar PMID:23861362; IAGP from ClinVar PMID:25741868
- LAMP2: IAGP from ClinVar; IAGP PMID:15673802; IAGP PMID:16144992; 4 more
- LDB3: IAGP from ClinVar PMID:24503780
- LMNA: IAGP from ClinVar PMID:17377071; IAGP from ClinVar PMID:24033266
- LZTR1: IAGP PMID:32004086
- MAP1LC3A (microtubule associated protein 1 light chain 3 alpha): IEP PMID:25209900
- MAP2K2: IAGP from ClinVar PMID:24033266
- MAP3K7: IEP PMID:27249171 | treatment, ISO PMID:27249171
- MIR451A: IEP PMID:25209900
- MMP1: IDA PMID:12952838
- MMP2: IEP PMID:18585501
- MMP9: IEP PMID:18585501
- MT-TL1: IAGP from ClinVar PMID:10799437
- MTO1: IAGP from ClinVar PMID:25741868
- MYBPC3 (myosin binding protein C3): EXP from CTD PMID:22076249; IAGP from ClinVar; IAGP from ClinVar PMID:10521296; 89 more
- MYBPHL: IAGP from ClinVar PMID:25741868
- MYC: EXP from CTD PMID:22000973
- MYH6: EXP from CTD PMID:15998695; IAGP from ClinVar; IAGP from ClinVar PMID:15998695; 5 more
- MYH7: EXP from CTD PMID:29686627; IAGP from ClinVar; IAGP from ClinVar PMID:10065021; 136 more | severity, IAGP PMID:9154300 | treatment, ISO PMID:27249171
- MYH7B: IAGP from ClinVar PMID:25741868; IAGP PMID:32207065; ISO PMID:32207065
- MYL2: EXP from CTD PMID:9527842; IAGP from ClinVar; IAGP from ClinVar PMID:11102452; 12 more
- MYL3 (myosin light chain 3): IAGP from ClinVar; IAGP from ClinVar PMID:16199547; IAGP from ClinVar PMID:16267253; 14 more
- MYL4 (myosin light chain 4): EXP from CTD PMID:9527842
- MYL7: EXP from CTD PMID:9527842
- MYLK2: IAGP from ClinVar; IAGP from ClinVar PMID:24033266; IAGP from ClinVar PMID:25741868; 1 more
- MYOM1: IAGP from ClinVar PMID:16199547; IAGP from ClinVar PMID:17576681; IAGP from ClinVar PMID:19763152; 8 more
- MYOZ2: IAGP from ClinVar PMID:16199547; IAGP from ClinVar PMID:17347475; IAGP from ClinVar PMID:17576681; 7 more
- MYPN: IAGP from ClinVar; IAGP from ClinVar PMID:23861362; IAGP from ClinVar PMID:25741868
- NAA10: IAGP from ClinVar PMID:25741868
- NDUFB11 (NADH:ubiquinone oxidoreductase subunit B11): IAGP from ClinVar PMID:25741868
- NDUFS1: EXP from CTD PMID:9527842
- NDUFS2: susceptibility, IAGP PMID:11220739
- NEBL (nebulette): IAGP from ClinVar PMID:20951326
- NEXN: IAGP from ClinVar PMID:24033266; IAGP from ClinVar PMID:25741868
- NF1: IAGP from ClinVar PMID:25741868
- NKX2-5 (NK2 homeobox 5): IAGP from ClinVar; IAGP from ClinVar PMID:25741868
- NME1: EXP from CTD PMID:9527842
- NMNAT2: ISO PMID:22449973
- NPM1: ISO PMID:21444791
- NPPA: ISO PMID:19889059; ISO PMID:24247421; ISO PMID:25820375 | treatment, ISO PMID:27249171
- NPPB: ISO PMID:19889059; ISO PMID:24247421
- NSD2: IAGP from ClinVar PMID:23823660
- PCCB: IAGP from ClinVar PMID:22033733
- PDLIM3: IAGP from ClinVar PMID:16199547; IAGP from ClinVar PMID:17576681; IAGP from ClinVar PMID:24033266; 5 more
- PKP2: IAGP from ClinVar PMID:25741868
- PLA2G6: IAGP from ClinVar PMID:25741868
- PLCB4: IAGP from ClinVar PMID:25741868
- POLG: IAGP from ClinVar PMID:11555352; IAGP from ClinVar PMID:12210792
- POMC (proopiomelanocortin): EXP from CTD PMID:2536513
- PRKAG2: IAGP from ClinVar; IAGP from ClinVar PMID:11748095; IAGP from ClinVar PMID:11827995; 6 more
- PTPN11: IAGP from ClinVar PMID:11992261; IAGP from ClinVar PMID:15520399; IAGP from ClinVar PMID:17576681; 3 more
- RAF1: EXP from CTD PMID:17603482
- RASSF1: EXP from CTD PMID:19652091
- RBM20: IAGP from ClinVar PMID:24033266; IAGP from ClinVar PMID:25741868
- RETN: IAGP PMID:20171599
- RIT1 (Ras like without CAAX 1): IAGP from ClinVar PMID:23791108; IAGP from ClinVar PMID:25049390
- RYR2: IAGP from ClinVar PMID:18752142; IAGP from ClinVar PMID:25041964; IAGP from ClinVar PMID:25351510; 1 more
- SCN5A: IAGP from ClinVar; IAGP from ClinVar PMID:24721456; IAGP from ClinVar PMID:25741868
- SCO2: EXP from CTD PMID:11027508; IAGP PMID:10749987
- SGCD (sarcoglycan delta): IAGP from ClinVar PMID:23861362; IAGP from ClinVar PMID:25741868
- SHOC2 (SHOC2 leucine rich repeat scaffold protein): IAGP from ClinVar PMID:25741868
- SLC19A2: IAGP from ClinVar PMID:19643445
- SLC25A4: IAGP PMID:16155110
- SLC30A5: IAGP from ClinVar PMID:25741868
- SLC9A1: EXP from CTD PMID:19111554
- SOS1: IAGP from ClinVar; IAGP from ClinVar PMID:17143285; IAGP from ClinVar PMID:21387466
- TBCA: EXP from CTD PMID:9527842
- TBX1: IAGP from ClinVar PMID:25741868
- TCAP: IAGP from ClinVar PMID:19035361; IAGP from ClinVar PMID:24033266; IAGP from ClinVar PMID:28492532
- TGFB1: ISO PMID:22134166
- TIMP2: IEP PMID:15056834
- TMEM43: IAGP from ClinVar PMID:25741868
- TMEM70: IAGP from ClinVar PMID:25741868
- TMPO: IAGP from ClinVar PMID:24033266; IAGP from ClinVar PMID:25741868
- TNNC1 (troponin C1, slow skeletal and cardiac type): IAGP PMID:11385718; IAGP from ClinVar PMID:25351510; IAGP from ClinVar PMID:25741868
- TNNI3: IAGP from ClinVar; IAGP from ClinVar PMID:10806205; IAGP from ClinVar PMID:11735257; 32 more
- TNNT2: EXP from CTD PMID:19087273; IAGP from ClinVar; IAGP from ClinVar PMID:10525521; 14 more
- TP53: EXP from CTD PMID:22000973
- TPM1: IAGP from ClinVar; IAGP from ClinVar PMID:10400910; IAGP from ClinVar PMID:10900175; 29 more
- TRAF6: treatment, ISO PMID:27249171
- TRIM63: IAGP from ClinVar; IAGP from ClinVar PMID:22821932; IAGP from ClinVar PMID:25741868
- TRMU: IAGP from ClinVar PMID:25741868
- TRPM4: IAGP from ClinVar; IAGP from ClinVar PMID:25741868; IAGP from ClinVar PMID:28492532
- TTN: IAGP from ClinVar; IAGP from ClinVar PMID:23861362; IAGP from ClinVar PMID:23975875; 1 more
- TTR: IAGP from ClinVar PMID:14640030
- TUBB: IAGP from ClinVar PMID:25741868
- UCN: IEP PMID:14577573
- VARS2: IAGP from ClinVar PMID:12345; IAGP from ClinVar PMID:25741868
- VCL: IAGP from ClinVar; IAGP PMID:16236538; IAGP from ClinVar PMID:16712796; 3 more
- YY1 (YY1 transcription factor): ISO PMID:12754214

Genes annotated directly: IAGP from ClinVar (12):
- UQCRC1 (ubiquinol-cytochrome c reductase core protein 1)
- RNF123 (ring finger protein 123)
- PMPCA (peptidase, mitochondrial processing subunit alpha)
- NAA15 (N-alpha-acetyltransferase 15, NatA auxiliary subunit)
- LPL (lipoprotein lipase)
- AGK (acylglycerol kinase)
- DTNA (dystrobrevin alpha)
- ATPAF2 (ATP synthase mitochondrial F1 complex assembly factor 2)
- SLC22A5 (solute carrier family 22 member 5)
- GJA5 (gap junction protein alpha 5)
- CACNA1D (calcium voltage-gated channel subunit alpha1 D)
- NIPBL (NIPBL cohesin loading factor)

Genes annotated directly: ISS from MouseDO (7):
CAV3 HTR2B PKD1 CAV1 MTPN PEPD XIRP1

Shown not to apply (2):
- ACE (angiotensin I converting enzyme): no association, IAGP PMID:9270088
- AGT : no association, IAGP PMID:9270088

Further genes annotated to more specific terms (47):
- AARS2 (alanyl-tRNA synthetase 2, mitochondrial)
- ACTC1 (actin alpha cardiac muscle 1)
- BAG3 (BAG cochaperone 3)
- BRAF (B-Raf proto-oncogene, serine/threonine kinase)
- CALM3 (calmodulin 3)
- CC2D2A (coiled-coil and C2 domain containing 2A)
- COA5 (cytochrome c oxidase assembly factor 5)
- COA6 (cytochrome c oxidase assembly factor 6)
- CORIN (corin, serine peptidase)
- CTNNA3 (catenin alpha 3)
- F5 (coagulation factor V)
- FBXO32 (F-box protein 32)
- FLNC-AS1 (FLNC antisense RNA 1)
- FNIP1 (folliculin interacting protein 1)
- FRZB (frizzled related protein)
- GJB3 (gap junction protein beta 3)
- GJD2-DT (GJD2 divergent transcript)
- GLA (galactosidase alpha)
- HBB (hemoglobin subunit beta)
- ILK (integrin linked kinase)
- LOC114827850
- LOC114827851
- LOC126806421
- LOC126806807
- LOC126861896
- LOC126861897
- LOC126861898
- LOC129999660
- MHRT (myosin heavy chain associated RNA transcript)
- MIB1 (MIB E3 ubiquitin protein ligase 1)
- MIR208B (microRNA 208b)
- MT-TH (mitochondrially encoded tRNA histidine)
- MT-TI (mitochondrially encoded tRNA isoleucine)
- MT-TK (mitochondrially encoded tRNA lysine)
- MYL9 (myosin light chain 9)
- MYO6 (myosin VI)
- NCF1 (neutrophil cytosolic factor 1)
- OBSCN (obscurin, cytoskeletal calmodulin and titin-interacting RhoGEF)
- PGAP3 (post-GPI attachment to proteins phospholipase 3)
- PLN (phospholamban)
- PRDM16 (PR/SET domain 16)
- RPL36A-HNRNPH2 (RPL36A-HNRNPH2 readthrough)
- SCNN1B (sodium channel epithelial 1 subunit beta)
- TAF10 (TATA-box binding protein associated factor 10)
- TSC2 (TSC complex subunit 2)
- TTN-AS1 (TTN antisense RNA 1)
- TXNRD2 (thioredoxin reductase 2)
